# TCF4 (transcription factor 4)

Organism: Homo sapiens
Source: TransmiR v3, ChIP-seq

Level 1: binding at a predicted promoter (345):
hsa-let-7a-1 hsa-let-7d hsa-let-7f-1 hsa-mir-101-2 hsa-mir-10392 hsa-mir-10393 hsa-mir-10396a hsa-mir-10397 hsa-mir-103a-2 hsa-mir-103b-2 hsa-mir-10400 hsa-mir-10523 hsa-mir-10525 hsa-mir-1180 hsa-mir-1184-1 hsa-mir-1184-2 hsa-mir-1184-3 hsa-mir-1203 hsa-mir-12114 hsa-mir-12117 hsa-mir-12127 hsa-mir-12128 hsa-mir-12130 hsa-mir-12133 hsa-mir-12136
hsa-mir-1225 hsa-mir-1231 hsa-mir-1234 hsa-mir-124-2 hsa-mir-1255a hsa-mir-1255b-2 hsa-mir-1258 hsa-mir-1260a hsa-mir-1260b hsa-mir-1267 hsa-mir-128-1 hsa-mir-1284 hsa-mir-1289-1 hsa-mir-1296 hsa-mir-1301 hsa-mir-1302-10 hsa-mir-1302-2 hsa-mir-1302-3 hsa-mir-1303 hsa-mir-1305 hsa-mir-132 hsa-mir-135a-1 hsa-mir-138-2 hsa-mir-146b hsa-mir-1538
hsa-mir-1587 hsa-mir-15a hsa-mir-15b hsa-mir-16-1 hsa-mir-16-2 hsa-mir-181c hsa-mir-181d hsa-mir-1827 hsa-mir-183 hsa-mir-1843 hsa-mir-1910 hsa-mir-1913 hsa-mir-193a hsa-mir-196a-2 hsa-mir-1976 hsa-mir-199a-1 hsa-mir-203b hsa-mir-219b hsa-mir-2276 hsa-mir-2355 hsa-mir-23a hsa-mir-23b hsa-mir-24-1 hsa-mir-24-2 hsa-mir-26a-2
hsa-mir-26b hsa-mir-27a hsa-mir-27b hsa-mir-29b-2 hsa-mir-29c hsa-mir-302f hsa-mir-3074 hsa-mir-30b hsa-mir-30d hsa-mir-3118-2 hsa-mir-3118-4 hsa-mir-3134 hsa-mir-3145 hsa-mir-3150b hsa-mir-3155a hsa-mir-3155b hsa-mir-3178 hsa-mir-3180-1 hsa-mir-3180-2 hsa-mir-3180-3 hsa-mir-3180-4 hsa-mir-3180-5 hsa-mir-3183 hsa-mir-3188 hsa-mir-3190
hsa-mir-3191 hsa-mir-3193 hsa-mir-3198-1 hsa-mir-3198-2 hsa-mir-3200 hsa-mir-3201 hsa-mir-3202-1 hsa-mir-3202-2 hsa-mir-320e hsa-mir-331 hsa-mir-339 hsa-mir-33b hsa-mir-346 hsa-mir-3529 hsa-mir-3609 hsa-mir-3613 hsa-mir-3619 hsa-mir-3622a hsa-mir-3648-2 hsa-mir-3649 hsa-mir-3650 hsa-mir-3652 hsa-mir-3657 hsa-mir-365b hsa-mir-3666
hsa-mir-3675 hsa-mir-3678 hsa-mir-3679 hsa-mir-3681 hsa-mir-3685 hsa-mir-3692 hsa-mir-3714 hsa-mir-378e hsa-mir-378i hsa-mir-3908 hsa-mir-3916 hsa-mir-3919 hsa-mir-3925 hsa-mir-3934 hsa-mir-3941 hsa-mir-3942 hsa-mir-3973 hsa-mir-4254 hsa-mir-4256 hsa-mir-4285 hsa-mir-4287 hsa-mir-4289 hsa-mir-4312 hsa-mir-4322 hsa-mir-4326
hsa-mir-4418 hsa-mir-4420 hsa-mir-4425 hsa-mir-4427 hsa-mir-4429 hsa-mir-4435-1 hsa-mir-4437 hsa-mir-4439 hsa-mir-4444-1 hsa-mir-4452 hsa-mir-4460 hsa-mir-4464 hsa-mir-4476 hsa-mir-4488 hsa-mir-4494 hsa-mir-4496 hsa-mir-4505 hsa-mir-4506 hsa-mir-4507 hsa-mir-4513 hsa-mir-4516 hsa-mir-4517 hsa-mir-4520-2 hsa-mir-4521 hsa-mir-4525
hsa-mir-4526 hsa-mir-4530 hsa-mir-4531 hsa-mir-4536-1 hsa-mir-4536-2 hsa-mir-4537 hsa-mir-4538 hsa-mir-4539 hsa-mir-4540 hsa-mir-455 hsa-mir-4632 hsa-mir-4635 hsa-mir-4640 hsa-mir-4648 hsa-mir-4649 hsa-mir-4655 hsa-mir-4659a hsa-mir-4660 hsa-mir-4669 hsa-mir-4671 hsa-mir-4672 hsa-mir-4674 hsa-mir-4691 hsa-mir-4696 hsa-mir-4706
hsa-mir-4709 hsa-mir-4710 hsa-mir-4722 hsa-mir-4725 hsa-mir-4726 hsa-mir-4729 hsa-mir-4731 hsa-mir-4734 hsa-mir-4736 hsa-mir-4745 hsa-mir-4746 hsa-mir-4748 hsa-mir-4751 hsa-mir-4758 hsa-mir-4761 hsa-mir-4762 hsa-mir-4783 hsa-mir-4796 hsa-mir-4800 hsa-mir-486-1 hsa-mir-486-2 hsa-mir-492 hsa-mir-4999 hsa-mir-5004 hsa-mir-5087
hsa-mir-5088 hsa-mir-5093 hsa-mir-511 hsa-mir-5186 hsa-mir-5190 hsa-mir-5191 hsa-mir-5194 hsa-mir-548a-2 hsa-mir-548ap hsa-mir-548ar hsa-mir-548au hsa-mir-548aw hsa-mir-548ax hsa-mir-548bb hsa-mir-548d-1 hsa-mir-548f-1 hsa-mir-548h-2 hsa-mir-548o hsa-mir-548q hsa-mir-5571 hsa-mir-563 hsa-mir-568 hsa-mir-5681a hsa-mir-5681b hsa-mir-5682
hsa-mir-5690 hsa-mir-5692c-2 hsa-mir-5696 hsa-mir-5700 hsa-mir-575 hsa-mir-5787 hsa-mir-582 hsa-mir-591 hsa-mir-597 hsa-mir-606 hsa-mir-6080 hsa-mir-6081 hsa-mir-6127 hsa-mir-6129 hsa-mir-6132 hsa-mir-615 hsa-mir-616 hsa-mir-625 hsa-mir-629 hsa-mir-635 hsa-mir-638 hsa-mir-640 hsa-mir-650 hsa-mir-6501 hsa-mir-6511a-2
hsa-mir-6514 hsa-mir-6516 hsa-mir-6529 hsa-mir-661 hsa-mir-6716 hsa-mir-6720 hsa-mir-6722 hsa-mir-6728 hsa-mir-6731 hsa-mir-6745 hsa-mir-6753 hsa-mir-6757 hsa-mir-6760 hsa-mir-6763 hsa-mir-6769b hsa-mir-6770-2 hsa-mir-6772 hsa-mir-6773 hsa-mir-6774 hsa-mir-6777 hsa-mir-6779 hsa-mir-6780b hsa-mir-6784 hsa-mir-6793 hsa-mir-6796
hsa-mir-6797 hsa-mir-6799 hsa-mir-6808 hsa-mir-6815 hsa-mir-6822 hsa-mir-6823 hsa-mir-6826 hsa-mir-6829 hsa-mir-6837 hsa-mir-6846 hsa-mir-6859-2 hsa-mir-6860 hsa-mir-6861 hsa-mir-6862-2 hsa-mir-6863 hsa-mir-6868 hsa-mir-6870 hsa-mir-6871 hsa-mir-6880 hsa-mir-6889 hsa-mir-7-3 hsa-mir-7107 hsa-mir-7113 hsa-mir-7114 hsa-mir-7155
hsa-mir-7159 hsa-mir-7160 hsa-mir-7161 hsa-mir-760 hsa-mir-7846 hsa-mir-7850 hsa-mir-7973-2 hsa-mir-7978 hsa-mir-8053 hsa-mir-8066 hsa-mir-8074 hsa-mir-9-3 hsa-mir-921 hsa-mir-922 hsa-mir-942 hsa-mir-96 hsa-mir-9718 hsa-mir-9898 hsa-mir-9900 hsa-mir-9986

Level 2: binding at a promoter supported by high-throughput data (207):
hsa-mir-4523, hsa-mir-4485, hsa-mir-4634, hsa-mir-1200, hsa-mir-3157, hsa-mir-4638, hsa-mir-6854, hsa-mir-6827, hsa-mir-3177, hsa-mir-8082, hsa-mir-6751, hsa-mir-203a, hsa-mir-6515, hsa-mir-5695, hsa-mir-590, hsa-mir-4720, hsa-mir-6825, hsa-mir-6766, hsa-mir-6505, hsa-mir-3611, hsa-mir-4642, hsa-mir-6874, hsa-mir-5579, hsa-mir-6869, hsa-mir-107,
hsa-mir-6717, hsa-mir-4470, hsa-mir-4315-1, hsa-mir-6888, hsa-mir-1238, hsa-mir-3125, hsa-mir-646, hsa-mir-1236, hsa-mir-612, hsa-mir-648, hsa-mir-3140, hsa-mir-140, hsa-mir-4258, hsa-mir-30c-1, hsa-mir-1825, hsa-mir-6770-1, hsa-mir-130b, hsa-mir-148a, hsa-mir-6769a, hsa-mir-4804, hsa-mir-555, hsa-mir-4755, hsa-mir-7976, hsa-mir-4742, hsa-mir-1243,
hsa-mir-4651, hsa-mir-101-1, hsa-mir-301b, hsa-mir-4654, hsa-mir-6802, hsa-mir-4695, hsa-mir-3939, hsa-mir-8055, hsa-mir-4512, hsa-mir-199a-2, hsa-mir-6511a-1, hsa-mir-558, hsa-mir-6856, hsa-mir-7111, hsa-mir-3179-4, hsa-mir-6747, hsa-mir-33a, hsa-mir-766, hsa-mir-1302-11, hsa-mir-6755, hsa-mir-425, hsa-mir-4633, hsa-mir-6511b-2, hsa-mir-556, hsa-mir-7106,
hsa-mir-7109, hsa-mir-181b-1, hsa-mir-3922, hsa-mir-2278, hsa-mir-2861, hsa-mir-6762, hsa-mir-6759, hsa-mir-548s, hsa-let-7a-3, hsa-mir-6125, hsa-mir-586, hsa-mir-148b, hsa-mir-548ag-2, hsa-mir-641, hsa-mir-1908, hsa-mir-6859-1, hsa-mir-181a-1, hsa-mir-6857, hsa-mir-5585, hsa-mir-4500, hsa-mir-4448, hsa-mir-6804, hsa-mir-1244-1, hsa-mir-6879, hsa-mir-8073,
hsa-mir-6866, hsa-mir-4457, hsa-mir-95, hsa-mir-4749, hsa-mir-6750, hsa-mir-3163, hsa-mir-3115, hsa-mir-320a, hsa-mir-4518, hsa-mir-943, hsa-mir-3680-2, hsa-let-7b, hsa-mir-877, hsa-mir-762, hsa-mir-578, hsa-mir-1277, hsa-mir-4315-2, hsa-mir-1292, hsa-mir-624, hsa-mir-3910-2, hsa-mir-3680-1, hsa-mir-1273h, hsa-mir-581, hsa-mir-4641, hsa-mir-4432,
hsa-mir-1293, hsa-mir-5706, hsa-mir-7844, hsa-mir-4453, hsa-mir-4750, hsa-mir-6775, hsa-mir-1290, hsa-mir-4459, hsa-mir-554, hsa-mir-367, hsa-mir-5009, hsa-mir-6849, hsa-mir-4639, hsa-mir-1539, hsa-mir-874, hsa-mir-6778, hsa-mir-223, hsa-mir-1914, hsa-mir-1285-1, hsa-mir-6732, hsa-mir-7847, hsa-mir-548p, hsa-mir-302b, hsa-mir-210, hsa-mir-4482,
hsa-mir-6878, hsa-mir-7848, hsa-mir-4323, hsa-mir-302a, hsa-mir-1278, hsa-mir-4803, hsa-mir-30e, hsa-mir-4673, hsa-mir-3158-1, hsa-mir-1307, hsa-mir-191, hsa-mir-5094, hsa-mir-6862-1, hsa-mir-4434, hsa-mir-3960, hsa-mir-3128, hsa-mir-3119-2, hsa-mir-4688, hsa-mir-4480, hsa-mir-6070, hsa-mir-4763, hsa-mir-636, hsa-mir-302c, hsa-mir-548c, hsa-mir-4533,
hsa-mir-214, hsa-mir-6749, hsa-mir-6771, hsa-mir-4664, hsa-mir-6758, hsa-mir-6803, hsa-mir-939, hsa-mir-3621, hsa-mir-3150a, hsa-mir-580, hsa-mir-647, hsa-mir-302d, hsa-mir-628, hsa-mir-3179-1, hsa-mir-744, hsa-mir-6511b-1, hsa-mir-4646, hsa-mir-550a-1, hsa-mir-4743, hsa-mir-5003, hsa-mir-6770-3, hsa-mir-1228, hsa-mir-3662, hsa-mir-3655, hsa-mir-3671,
hsa-mir-1288, hsa-mir-4727, hsa-mir-708, hsa-mir-600, hsa-mir-6859-3, hsa-mir-6791, hsa-mir-4451
